Organism: Homo sapiens
Source: DISEASES (Jensen lab), knowledge channel; confidence from 1 to 5

Genes annotated directly (1):
- PACS1 (phosphofurin acidic cluster sorting protein 1): confidence 5, MedlinePlus

Term: Schuurs-Hoeijmakers syndrome
An autosomal dominant intellectual developmental disorder that has material basis in an autosomal dominant mutation of the PACS1 gene on chromosome 11q13.1-q13.2.
Identifier: DOID:0070047
Synonyms: autosomal dominant intellectual developmental disorder 17; autosomal dominant mental retardation 17; MRD17; PACS1-RELATED CONDITION; SHMS
Parent terms: is a autosomal dominant intellectual developmental disorder; is a syndrome
